# inner ear receptor cell differentiation

Organism: Mus musculus
Source: Gene Ontology annotations
Aspect: biological process
Evidence codes: IDA direct assay; IEA electronic annotation; IGI genetic interaction; IMP mutant phenotype; ISO sequence orthology; NAS non-traceable author statement

The process in which relatively unspecialized cells, acquire specialized structural and/or functional features of inner ear receptor cells. Inner ear receptor cells are mechanorecptors found in the inner ear responsible for transducing signals involved in balance and sensory perception of sound.

Genes annotated directly (14):
- Pou4f3 (POU domain, class 4, transcription factor 3): acts upstream of or within, IMP PMID:9256502; IMP PMID:9735355
- Ush1g (USH1 protein network component sans): acts upstream of or within, IMP PMID:12588793; IMP PMID:1442008; IMP PMID:1763621; IMP PMID:1927362
- Minar2 (membrane integral NOTCH2 associated receptor 2): acts upstream of or within, IMP PMID:35727972
- Bmp4 (bone morphogenetic protein 4): acts upstream of or within, IGI with Fgfr3 (occurs in cochlea; results in acquisition of features of cochlear outer hair cell) PMID:17555714
- Pdzd7 (PDZ domain containing 7): involved in, NAS PMID:25406310
- Myo7a (myosin VIIA): acts upstream of or within, IMP PMID:9435277; IMP PMID:9680294
- Fgfr3 (fibroblast growth factor receptor 3): acts upstream of or within, IMP (occurs in organ of Corti; results in acquisition of features of auditory hair cell) PMID:17117437; IGI with Bmp4 (occurs in cochlea; results in acquisition of features of cochlear outer hair cell) PMID:17555714
- Diaph3 (diaphanous related formin 3): acts upstream of or within, IDA PMID:23441200
- Adgrv1 (adhesion G protein-coupled receptor V1): involved in, NAS PMID:25406310
- Ush2a (usherin): acts upstream of or within, IMP (occurs in inner ear; results in acquisition of features of cochlear inner hair cell) PMID:17360538; IMP (occurs in inner ear; results in acquisition of features of cochlear outer hair cell) PMID:17360538 | involved in, NAS PMID:25406310; IEA; ISO
- Atp2b2 (ATPase, Ca++ transporting, plasma membrane 2): acts upstream of or within, IMP (occurs in organ of Corti) PMID:11875276
- Whrn (whirlin): involved in, NAS PMID:25406310
- Gsdme (gasdermin E): acts upstream of or within, IMP (occurs in cochlea; results in acquisition of features of auditory hair cell) PMID:16023581
- Fgf20 (fibroblast growth factor 20): acts upstream of or within, IMP (occurs in cochlea; results in acquisition of features of auditory hair cell) PMID:18524904

Complexes and other annotated entities (1):
- USH2 complex: involved in, NAS PMID:25406310

Further genes annotated to more specific terms (75):
- Alg10 (ALG10 alpha-1,2-glucosyltransferase)
- Alms1 (ALMS1, centrosome and basal body associated)
- Ankrd24 (ankyrin repeat domain 24)
- Atoh1 (atonal bHLH transcription factor 1)
- Atp8b1 (ATPase, class I, type 8B, member 1)
- Cdh23 (cadherin related 23 (otocadherin))
- Cecr2 (CECR2, histone acetyl-lysine reader)
- Clic5 (chloride intracellular channel 5)
- Clrn1 (clarin 1)
- Clrn2 (clarin 2)
- Cthrc1 (collagen triple helix repeat containing 1)
- Cux1 (cut-like homeobox 1)
- Dicer1 (dicer 1, ribonuclease type III)
- Dll1 (delta like canonical Notch ligand 1)
- Elmod3 (ELMO/CED-12 domain containing 3)
- Fat4 (FAT atypical cadherin 4)
- Fgfr1 (fibroblast growth factor receptor 1)
- Fzd2 (frizzled class receptor 2)
- Gabra5 (gamma-aminobutyric acid type A receptor subunit alpha 5)
- Gabrb2 (gamma-aminobutyric acid type A receptor subunit beta 2)
- Gabrb3 (GABRB3, gamma-aminobutyric acid type A receptor subunit beta 3)
- Gfi1 (growth factor independent 1 transcription repressor)
- Grxcr1 (glutaredoxin, cysteine rich 1)
- Grxcr2 (glutaredoxin, cysteine rich 2)
- Hes1 (hes family bHLH transcription factor 1)
- Hes5 (hes family bHLH transcription factor 5)
- Hey1 (hairy/enhancer-of-split related with YRPW motif 1)
- Ift20 (intraflagellar transport 20)
- Ift27 (intraflagellar transport 27)
- Ift88 (intraflagellar transport 88)
- Jag1 (jagged 1)
- Jag2 (jagged 2)
- Kcnma1 (potassium large conductance calcium-activated channel, subfamily M, alpha member 1)
- Kcnq1 (potassium voltage-gated channel, subfamily Q, member 1)
- Kif3a (kinesin family member 3A)
- Lhfpl5 (lipoma HMGIC fusion partner-like 5)
- Mcoln3 (mucolipin 3)
- Mir96 (microRNA 96)
- Mks1 (MKS transition zone complex subunit 1)
- Myo3a (myosin IIIA)
- Myo3b (myosin IIIB)
- Myo6 (myosin VI)
- Naglu (alpha-N-acetylglucosaminidase (Sanfilippo disease IIIB))
- Nherf1 (NHERF family PDZ scaffold protein 1)
- Notch1 (notch 1)
- Otog (otogelin)
- Otogl (otogelin-like)
- Pafah1b1 (platelet-activating factor acetylhydrolase, isoform 1b, subunit 1)
- Pcdh15 (protocadherin 15)
- Pjvk (pejvakin)
- Pls1 (plastin 1 (I-isoform))
- Ptprq (protein tyrosine phosphatase receptor type Q)
- Rac1 (Rac family small GTPase 1)
- Rbpj (recombination signal binding protein for immunoglobulin kappa J region)
- Rest (RE1-silencing transcription factor)
- Ripor2 (RHO family interacting cell polarization regulator 2)
- Scrib (scribbled planar cell polarity)
- Sdc4 (syndecan 4)
- Sec24b (SEC24 homolog B, COPII coat complex component)
- Slc4a7 (solute carrier family 4, sodium bicarbonate cotransporter, member 7)
- Slitrk6 (SLIT and NTRK-like family, member 6)
- Sod1 (superoxide dismutase 1, soluble)
- Strc (stereocilin)
- Tecta (tectorin alpha)
- Tmc1 (transmembrane channel-like gene family 1)
- Tomt (transmembrane O-methyltransferase)
- Tprn (taperin)
- Triobp (TRIO and F-actin binding protein)
- Trip11 (thyroid hormone receptor interactor 11)
- Tshr (thyroid stimulating hormone receptor)
- Tsku (tsukushi, small leucine rich proteoglycan)
- Ttc8 (tetratricopeptide repeat domain 8)
- Ush1c (USH1 protein network component harmonin)
- Vangl2 (VANGL planar cell polarity 2)
- Wdpcp (WD repeat containing planar cell polarity effector)

Identifier: GO:0060113
Synonyms: inner ear hair cell differentiation
Parent terms: is a mechanoreceptor differentiation; part of inner ear development
Child terms with annotated genes: inner ear auditory receptor cell differentiation (55); vestibular receptor cell differentiation (3); inner ear receptor cell development (71); inner ear receptor cell fate commitment (5)
